# MP_ABNORMAL_SPINAL_CORD_CENTRAL_CANAL_MORPHOLOGY

Organism: Mus musculus
Source: MSigDB 2026.2.Mm, Mammalian Phenotype Ontology

any structural anomaly of the ependyma-lined lumen of the spinal cord that is filled with cerebrospinal fluid; it is patent with the ventricular system of the brain and frequently becomes occluded in aging adults

Members (8):
Napa, Rab23, Cited2, Trp53bp2, Psph, Rala, Ntn1, Vit

Exact source: MP:0009688
